PCSK9-LDLR complex
Macaca mulatta, Gene Ontology annotations

A protein complex consisting of the serine protease PCSK9 (proprotein convertase subtilisin/kexin-9) and a low-density lipoprotein receptor (LDLR). Interaction typically occurs through the epidermal growth factor-like repeat A (EGF-A) domain of the LDLR, and complex formation promotes degradation of the LDLR through the endosome/lysosome pathway.

Identifier: GO:1990666
Synonyms: PCSK9.LDLR complex; PCSK9/LDL-R complex; PCSK9:low-density lipoprotein receptor complex
Parent terms: is a protein-containing complex
Aspect: cellular component
Evidence codes: IEA electronic annotation

Genes annotated directly (2):
- LDLR (low density lipoprotein receptor): part of, IEA
- PCSK9 (proprotein convertase subtilisin/kexin type 9): part of, IEA
